Organism: Mus musculus
Source: Alliance of Genome Resources disease annotations
Evidence codes: IEA electronic annotation; TAS traceable author statement

Associated genes (9):
- Tuba1a (tubulin, alpha 1A): implicated, TAS (Tuba1a<em2Rstot>) PMID:31386652; TAS PMID:31386652; TAS (Tuba1a<em1Rstot>) PMID:31386652
- Tubb1 (tubulin, beta 1 class VI): implicated via orthology, IEA based on TUB2 (Sce)
- Tubb2a (tubulin, beta 2A class IIA): implicated via orthology, IEA based on TUB2 (Sce)
- Tubb2b (tubulin, beta 2B class IIB): implicated via orthology, IEA based on TUB2 (Sce)
- Tubb3 (tubulin, beta 3 class III): implicated via orthology, IEA based on TUB2 (Sce)
- Tubb4a (tubulin, beta 4A class IVA): implicated via orthology, IEA based on TUB2 (Sce)
- Tubb4b (tubulin, beta 4B class IVB): implicated via orthology, IEA based on TUB2 (Sce)
- Tubb5 (tubulin, beta 5 class I): implicated via orthology, IEA based on TUB2 (Sce)
- Tubb6 (tubulin, beta 6 class V): implicated via orthology, IEA based on TUB2 (Sce)

Disease: tubulinopathy
A congenital nervous system abnormality characterized by complex cortical malformations including in most cases dysmorphic basal ganglia that has material basis in mutation in one or more of the tubulin genes.
Identifier: DOID:0112227
Parent terms: is a autosomal genetic disease; is a congenital nervous system abnormality
